Organism: Mus musculus
Source: miEAA, GO Annotations indirect mature

microRNAs (46):
- mmu-miR-106b-5p
- mmu-miR-125b-2-3p
- mmu-miR-138-5p
- mmu-miR-149-5p
- mmu-miR-150-5p
- mmu-miR-155-5p
- mmu-miR-15a-5p
- mmu-miR-181a-5p
- mmu-miR-1905
- mmu-miR-1953
- mmu-miR-203-3p
- mmu-miR-21a-5p
- mmu-miR-224-5p
- mmu-miR-290a-5p
- mmu-miR-292a-5p
- mmu-miR-297b-3p
- mmu-miR-301a-3p
- mmu-miR-3074-1-3p
- mmu-miR-3075-5p
- mmu-miR-3084-3p
- mmu-miR-3087-3p
- mmu-miR-3110-5p
- mmu-miR-324-3p
- mmu-miR-329-3p
- mmu-miR-340-5p
- mmu-miR-344f-5p
- mmu-miR-345-5p
- mmu-miR-3470a
- mmu-miR-362-3p
- mmu-miR-3971
- mmu-miR-455-3p
- mmu-miR-466a-3p
- mmu-miR-466d-3p
- mmu-miR-466e-3p
- mmu-miR-466f-3p
- mmu-miR-466i-3p
- mmu-miR-466l-3p
- mmu-miR-466n-3p
- mmu-miR-467f
- mmu-miR-467g
- mmu-miR-504-5p
- mmu-miR-5125
- mmu-miR-541-5p
- mmu-miR-669f-3p
- mmu-miR-669m-3p
- mmu-miR-709

microRNA set: protein sumoylation (GO:0016925)
